Gene class: Lacrimo-auriculo-dento-digital syndrome
Species: Homo sapiens
Database: Human Protein Atlas

Genes (3):
- FGFR2 (fibroblast growth factor receptor 2)
- FGFR3 (fibroblast growth factor receptor 3)
- FGF10 (fibroblast growth factor 10)
